Organism: Drosophila melanogaster
Source: Alliance of Genome Resources curated wild-type expression

Genes expressed here (3):
- ChAT (Choline acetyltransferase): (embryonic stage, in situ reporter) PMID:18776741; (larval stage, in situ reporter) PMID:18776741
- shep (alan shepard): (wandering third instar larval stage, immunohistochemistry) PMID:26271810
- iav (inactive): (third instar larval stage, in situ reporter) PMID:32203499

Further genes annotated to more specific terms (16):
Dnai2, IFT46, nan, rho, Rfx, Ih, Dnaaf3, Root, Dnah3, CG5359, Oseg2, nompC, fd3F, lov, futsch, Cirl

Structure: larval chordotonal neuron
Any larval neuron (FBbt:00001446) that has sensory dendrite in some chordotonal organ (FBbt:00005215).
Identifier: FBbt:00051425
Synonyms: larval ch neuron; larval scolopidial neuron
Parent terms: is a chordotonal neuron; is a larval mechanosensory neuron; is a larval PNS neuron
Child terms with annotated genes: dch3 neuron (2); larval prothoracic lch3 neuron (1); larval abdominal lch5 neuron (17); vch neuron (7); abdominal lch1 neuron (4)
